microRNA set: mir-541
Organism: Rattus norvegicus
Source: miEAA, miRBase Family precursor

microRNAs (1):
- rno-mir-541
